Organism: Homo sapiens
Source: Enrichr library Rare Diseases GeneRIF ARCHS4 Predictions
Set type: genes associated with a disease
Resource: https://www.ncbi.nlm.nih.gov/gene/about-generif

Genes (200):
ABL1, AC090094.1, ACTN1, ACTN4, ADAM9, ADAMTS2, ADGRA2, AJUBA, AKT1, AKT1S1, ALDH4A1, ANKRD52, APOH, ARHGAP35, ARHGEF17, ATP2A2, ATRN, BCAR1, BCL9L, BLTP2, BMP1, BOK, C1R, C1S, CALD1,
CALR, CAPN2, CAPNS1, CAV1, CAVIN1, CCND1, CD151, CD248, CDC42BPB, CDC42EP1, CENPB, CERS2, CHPF, CHPF2, CKAP4, CLIC4, CLMP, CLPTM1, CLUH, CNOT12, COL12A1, COL16A1, COL18A1, COL1A1, COL5A1,
COL6A1, COL6A2, COL6A3, COPG1, CREB3L1, CRIM1, CRTAP, CTNNA1, CYB5R3, DAG1, DDR2, DVL3, EFEMP2, EHD2, EMILIN1, EPAS1, EPS8L2, ERGIC1, ESRP2, EVC, EXT1, F2, FAM114A1, FBN1, FKBP10,
FKBP9, FLNA, FLNB, FN1, FRMD6, FSTL1, GANAB, GAS6, GIPC1, GNG12, GPC1, H6PD, HDLBP, HEG1, ICMT, IGFBP4, INPPL1, IRS1, ITGB1, ITGB5, KANK2, KDELR2, KIF13A, KIF1C, KIRREL1,
LAMB1, LAMB2, LAMC1, LASP1, LMNA, LMO7, LOX, LOXL1, LOXL2, LRP1, LRP5, LRRC59, LTBP2, MAP4, MGAT4B, MMP14, MMP2, MOGS, MRC2, MXRA8, MYH9, MYO1B, MYO1C, MYOF, NACC1,
NAGLU, NDST1, NFE2L1, NFIC, NHERF2, NIBAN2, NID1, NOMO1, NOMO2, NOMO3, NOP9, OSMR, P4HB, PACSIN3, PARVA, PCDHGB5, PCOLCE, PDIA4, PIEZO1, PLOD1, PLOD3, PLXNB2, POFUT1, POFUT2, PTK7,
PTPRK, PVR, PXDC1, PXDN, RAB11FIP5, RAB1B, RAD23B, RHBDF1, RHOC, RRBP1, SCARF2, SDF4, SEC16A, SEC61A1, SERPIND1, SERPINF2, SERPINH1, SETD7, SH3BP4, SH3PXD2A, SHC1, SLC12A4, SLC39A14, SLC39A7, SLC4A2,
SMTN, SNX33, STC2, STEAP3, SUPT6H, SURF4, SYDE1, SYNJ2, TAOK2, TBC1D9B, TEAD1, TIMP2, TMEM184B, TMEM214, TMEM63B, TNFRSF12A, TNS2, TPM4, TRAM2, UBE3C, VASN, VEGFC, WFS1, ZC3H7B, ZDHHC5

Gene set: Familial idiopathic basal ganglia calcification
